Organism: Drosophila melanogaster
Source: FlyBase gene groups

Members (2):
- PIG-X (Phosphatidylinositol glycan anchor biosynthesis class X)
- PIG-M (Phosphatidylinositol glycan anchor biosynthesis class M)

Gene group: Glycosylphosphatidylinositol mannosyltransferase i complex (GPI-MT-I)
Identifier: FBgg0000622
Parent terms: subgroup of Phosphatidylinositol glycan anchor biosynthesis complexes (PIG-CPX)
